# vitamin transport

Organism: Mus musculus
Source: Gene Ontology annotations
Aspect: biological process
Evidence codes: IBA biological aspect of ancestor; IDA direct assay; IEA electronic annotation; ISO sequence orthology; ISS sequence or structural similarity

The directed movement of vitamins into, out of or within a cell, or between cells, by means of some agent such as a transporter or pore. A vitamin is one of a number of unrelated organic substances that occur in many foods in small amounts and that are necessary in trace amounts for the normal metabolic functioning of the body.

Genes annotated directly (4):
- Afm (afamin): involved in, ISS; IBA; IEA; ISO
- Apoa1 (apolipoprotein A-I): involved in, IEA; ISO
- Npc1l1 (NPC1 like intracellular cholesterol transporter 1): involved in, ISO
- Ttpa (tocopherol (alpha) transfer protein): involved in, IDA PMID:23599266; IBA

Genes annotated directly: involved in, IEA (5):
Gc Lrp2 Slc19a1 Slc19a2 Slc19a3

Further genes annotated to more specific terms (47):
- Slc2a8 (solute carrier family 2, (facilitated glucose transporter), member 8)
- Slc52a3 (solute carrier protein family 52, member 3)
- Abcg2 (ATP binding cassette subfamily G member 2 (Junior blood group))
- Abcd4 (ATP-binding cassette, sub-family D member 4)
- Tcn2 (transcobalamin 2)
- Slc25a32 (solute carrier family 25, member 32)
- Slc2a4 (solute carrier family 2 (facilitated glucose transporter), member 4)
- Slc27a1 (solute carrier family 27 (fatty acid transporter), member 1)
- Abcc5 (ATP-binding cassette, sub-family C member 5)
- Slc22a14 (solute carrier family 22 (organic cation transporter), member 14)
- Slc47a1 (solute carrier family 47, member 1)
- Rtbdn (retbindin)
- Slc5a6 (solute carrier family 5 (sodium-dependent vitamin transporter), member 6)
- Slc44a4 (solute carrier family 44, member 4)
- Slc2a1 (solute carrier family 2 (facilitated glucose transporter), member 1)
- Folr1 (folate receptor alpha)
- Slc22a2 (solute carrier family 22 (organic cation transporter), member 2)
- Cblif (cobalamin binding intrinsic factor)
- Slc2a5 (solute carrier family 2 (facilitated glucose transporter), member 5)
- Lmbrd1 (LMBR1 domain containing 1)
- Rbp4 (retinol binding protein 4, plasma)
- Slc47a2 (solute carrier family 47, member 2)
- Abcg3 (ATP binding cassette subfamily G member 3)
- Slc2a9 (solute carrier family 2 (facilitated glucose transporter), member 9)
- Slc2a3 (solute carrier family 2 (facilitated glucose transporter), member 3)
- Tmem237 (transmembrane protein 237)
- Slc22a1 (solute carrier family 22 (organic cation transporter), member 1)
- Slc2a10 (solute carrier family 2 (facilitated glucose transporter), member 10)
- Slc46a1 (solute carrier family 46, member 1)
- Slco5a1 (solute carrier organic anion transporter family, member 5A1)
- Slc23a2 (solute carrier family 23 (nucleobase transporters), member 2)
- Selenon (selenoprotein N)
- Stra6l (STRA6-like)
- Slc52a2 (solute carrier protein 52, member 2)
- Slc2a7 (solute carrier family 2 (facilitated glucose transporter), member 7)
- Folr2 (folate receptor beta)
- Cd320 (CD320 antigen)
- Cubn (cubilin)
- Scarb1 (scavenger receptor class B, member 1)
- Amn (amnionless)
- Slc35f3 (solute carrier family 35, member F3)
- Abcc1 (ATP-binding cassette, sub-family C member 1)
- Slc2a2 (solute carrier family 2 (facilitated glucose transporter), member 2)
- Slc49a4 (solute carrier family 49 member 4)
- Slc23a1 (solute carrier family 23 (nucleobase transporters), member 1)
- Amn1 (antagonist of mitotic exit network 1)
- Slc25a19 (solute carrier family 25 (mitochondrial thiamine pyrophosphate carrier), member 19)

Identifier: GO:0051180
Parent terms: is a transport
Child terms with annotated genes: biotin transport (3); folic acid transport (7); thiamine transport (10); cobalamin transport (9); vitamin B6 transport (3); riboflavin transport (7); vitamin transmembrane transport (23); dehydroascorbic acid transport (10); vitamin A transport (2)
